Phenotype: abnormal B cell differentiation
Species: Mus musculus
Database: Mouse Genome Informatics, Mammalian Phenotype annotations of single-gene genotypes
Description: atypical production of or inability to produce mature B cells, and/or accumulation of B cell precursors
Identifier: MP:0002144
Synonyms: abnormal B cell development; abnormal B cell maturation; abnormal B lymphocyte development; abnormal B lymphocyte maturation; abnormal B-cell development; abnormal B-cell maturation
Parent terms: is a abnormal lymphopoiesis; is a abnormal B cell morphology
Child terms with annotated genes: arrested B cell differentiation (47); abnormal somatic hypermutation frequency (17); abnormal class switch recombination (80); abnormal B cell selection (1); abnormal immature B cell morphology (127); abnormal pro-B cell morphology (78); abnormal memory B cell differentiation (3); abnormal plasma cell differentiation (11); abnormal immunoglobulin V(D)J recombination (16); abnormal B cell receptor editing (2)

Genes whose perturbation gives this phenotype (107):
- Bad (BCL2-associated agonist of cell death): Bad<tm1Meg>/Bad<tm1Meg> PMID:12431371
- Ptpn22 (protein tyrosine phosphatase, non-receptor type 22 (lymphoid)): Ptpn22<tm1.1Draw>/Ptpn22<tm1.1Draw> PMID:23619366; Ptpn22<tm1.1Draw>/Ptpn22<+> PMID:23619366
- Tcf12 (transcription factor 12): Tcf12<tm2Zhu>/Tcf12<tm2Zhu> PMID:10958665
- Twsg1 (twisted gastrulation BMP signaling modulator 1): Twsg1<tm1Nosa>/Twsg1<tm1Nosa> PMID:12665593
- Spi1 (Spi-1 proto-oncogene): Spi1<tm1Sing>/Spi1<tm1Sing> PMID:8079170
- Ptprc (protein tyrosine phosphatase receptor type C): Ptprc<M9Btlr>/Ptprc<M9Btlr>; Ptprc<M11Btlr>/Ptprc<M11Btlr>
- Btk (Bruton agammaglobulinemia tyrosine kinase): Btk<tm1Gsv>/Y PMID:8890160; Btk<tm1Wk>/Btk<tm1Wk> PMID:7552994
- Jak3 (Janus kinase 3): Jak3<tm1Tks>/Jak3<tm1Tks> PMID:8777722
- Mirc11: Mirc11<tm1Rdhl>/Mirc11<tm1Rdhl> PMID:27084569
- Sirt6 (sirtuin 6): Sirt6<tm1Fwa>/Sirt6<tm1Fwa> PMID:16439206
- Sox4 (SRY (sex determining region Y)-box 4): Sox4<tm1Cle>/Sox4<tm1Cle> PMID:8614465; Sox4<tm2Cle>/Sox4<tm2Cle> PMID:8614465
- Kit (Kit proto-oncogene receptor tyrosine kinase): Kit<W-vkd>/Kit<W-vkd> PMID:12354381; Kit<tm3.1Bsm>/Kit<tm3.1Bsm> PMID:15024050
- Igh (immunoglobulin heavy chain complex): Igh<tm5.1Cgn>/Igh<tm5.1Cgn> PMID:14758357; Igh<deltaD>/Igh<deltaD> PMID:15699070; Igh<deltaD>/Igh<+> PMID:15699070; 25 more
- Prkdc (protein kinase, DNA activated, catalytic polypeptide): Prkdc<tm1Get>/Prkdc<tm1Get> PMID:9768755; Prkdc<m18Btlr>/Prkdc<m18Btlr>; Prkdc<m19Btlr>/Prkdc<m19Btlr>
- Nfkbia (nuclear factor of kappa light polypeptide gene enhancer in B cells inhibitor, alpha): Nfkbia<tm1Fey>/Nfkbia<tm1Fey> PMID:11067893; Nfkbia<tm1.1Smiy>/Nfkbia<tm1.1Smiy> PMID:21333553
- Card11 (caspase recruitment domain family, member 11): Card11<tm1Pngr>/Card11<tm1Pngr> PMID:12818158; Card11<unm>/Card11<unm> PMID:12818157; Card11<m8Btlr>/Card11<m8Btlr>; 1 more
- Fli1 (Fli1 proto-oncogene, ETS transcription factor): Fli1<tm1.1Dkw>/Fli1<tm1.1Dkw> PMID:18641300
- Bach2 (BTB and CNC homology, basic leucine zipper transcription factor 2): Bach2<tm1Igar>/Bach2<tm1Igar> PMID:15152264
- Syk (spleen tyrosine kinase): Syk<tm1Paw>/Syk<tm1Paw> PMID:7477353
- Mdm2 (MDM2 proto-oncogene): Mdm2<tm1Bay>/Mdm2<tm1Mep> PMID:12509446
- Zeb1 (zinc finger E-box binding homeobox 1): Zeb1<m1Btlr>/Zeb1<m1Btlr> PMID:22761313
- Bmal1 (basic helix-loop-helix ARNT like 1): Bmal1<tm1Bra>/Bmal1<tm1Bra> PMID:16925591
- Spen (spen family transcription repressor): Spen<tm1Hon>/Spen<tm1Hon> PMID:12594956
- Ifng (interferon gamma): Ifng<tm1.1Hayg>/Ifng<tm1.1Hayg> PMID:25342713
- Lmbr1l (limb region 1 like): Lmbr1l<em1Btlr>/Lmbr1l<em1Btlr> PMID:31073040
- Mtss1 (MTSS I-BAR domain containing 1): Mtss1<Gt(CSC156)Byg>/Mtss1<Gt(CSC156)Byg> PMID:22081072
- Myb (Myb proto-oncogene, transcription factor): Myb<tm1Jof>/Myb<tm1Jof> PMID:12941699; Myb<boo>/Myb<boo> PMID:20610815
- Cd79a (CD79A antigen (immunoglobulin-associated alpha)): Cd79a<tm2Pld>/Cd79a<tm2Pld> PMID:12097390; Cd79a<tm4.1Cgn>/Cd79a<tm4.1Cgn> PMID:15186779; Cd79a<tm5.1Cgn>/Cd79a<tm5.1Cgn> PMID:15186779
- Ighm (immunoglobulin heavy constant mu): Ighm<tm1Cgn>/Ighm<tm1Cgn> PMID:1545868; Ighm<tm1.1(IGH-2)Cog>/Ighm<tm1.1(IGH-2)Cog> PMID:20133609
- Atp11c (ATPase, class VI, type 11C): Atp11c<ambr>/Y PMID:21423173
- Elf1 (E74 like ETS transcription factor 1): Elf1<tm1Jml>/Elf1<tm1Jml> PMID:16002702
- Mgat2 (mannoside acetylglucosaminyltransferase 2): Mgat2<tm1.1Jxm>/Mgat2<tm1.1Jxm> PMID:11805078
- Nfkb2 (nuclear factor of kappa light polypeptide gene enhancer in B cells 2, p49/p100): Nfkb2<Lym1>/Nfkb2<+> PMID:23023393; Nfkb2<m3Btlr>/Nfkb2<m3Btlr>
- Pik3r1 (phosphoinositide-3-kinase regulatory subunit 1): Pik3r1<tm2Dfr>/Pik3r1<tm2Dfr>; Pik3r1<tm1Dfr>/Pik3r1<tm1Dfr> PMID:16354682
- Arid3a (AT-rich interaction domain 3A): Arid3a<tm1Pwt>/Arid3a<tm1Pwt> PMID:21199920
- Cd8b1 (CD8 subunit beta 1): Cd8b1<m2Btlr>/Cd8b1<m2Btlr>
- Rigi (RNA sensor RIG-I): Rigi<tm1Zgwg>/Rigi<tm1Zgwg> PMID:18650396
- Lat (linker for activation of T cells): Lat<tm2.1Mal>/Lat<tm2.1Mal> PMID:12970761
- Rag1 (recombination activating 1): Rag1<tm1Mom>/Rag1<tm1Mom> PMID:1547488; Rag1<tm1Fwa>/Rag1<tm1Fwa> PMID:14581608; Rag1<tm1Jsek>/Rag1<+> PMID:19126872
- Tnfsf13b (tumor necrosis factor (ligand) superfamily, member 13b): Tnfsf13b<tm1Msc>/Tnfsf13b<tm1Msc> PMID:11509691; Tnfsf13b<tm1Cleg>/Tnfsf13b<tm1Cleg> PMID:11520463; Tnfsf13b<m1Anu>/Tnfsf13b<m1Anu>
- Flt3 (FMS-like tyrosine kinase 3): Flt3<tm1Irl>/Flt3<tm1Irl> PMID:15951813; Flt3<tm1Dgg>/Flt3<tm1Dgg> PMID:17936561; Flt3<tm1Dgg>/Flt3<+> PMID:17936561
- Cd74 (CD74 antigen (invariant polypeptide of major histocompatibility complex, class II antigen-associated)): Cd74<tm1Liz>/Cd74<tm1Liz> PMID:10384121
- Blnk (B cell linker): Blnk<tm1Dkit>/Blnk<tm1Dkit> PMID:12818163; Blnk<tm1Achn>/Blnk<tm1Achn> PMID:10583957; Blnk<tm1Kplm>/Blnk<tm1Kplm> PMID:10700474
- Irf4 (interferon regulatory factor 4): Irf4<tm1Mak>/Irf4<tm1Mak> PMID:8999800; Irf4<tm1.1Rdf>/Irf4<tm1.1Rdf> PMID:16767092
- Mirc1: Mirc1<tm1.2Tyj>/Mirc1<tm1.2Tyj> PMID:18329372; Mirc1<tm1.3Tyj>/Mirc1<tm1.3Tyj> PMID:18329372
- Pole4 (polymerase (DNA-directed), epsilon 4 (p12 subunit)): Pole4<tm1(KOMP)Vlcg>/Pole4<tm1(KOMP)Vlcg> PMID:29754823
- Fnip1 (folliculin interacting protein 1): Fnip1<M3Btlr>/Fnip1<M3Btlr>
- Bcl10 (B cell leukemia/lymphoma 10): Bcl10<tm1Swm>/Bcl10<tm1Swm> PMID:12910267
- Pou2af1 (POU domain, class 2, associating factor 1): Pou2af1<tm1Rgr>/Pou2af1<tm1Rgr> PMID:16713566; Pou2af1<tm1Pjln>/Pou2af1<tm1Pjln> PMID:11238890
- m1Nish: X/m1Nish PMID:23690476
- Igh-J (immunoglobulin heavy chain, joining region): Igh-J<tm1Cgn>/Igh-J<+> PMID:8513499; Igh-J<tm1.1Lave>/Igh-J<+> PMID:20018688; Igh-J<tm1.1Lave>/Igh-J<tm1.1Lave> PMID:20018688; 2 more
- Niban3 (niban apoptosis regulator 3): Niban3<tm1Jyw>/Niban3<tm1Jyw> PMID:31412363
- Picalm (phosphatidylinositol binding clathrin assembly protein): Picalm<tm1Towa>/Picalm<tm1Towa> PMID:22363754
- Ets1 (Ets proto-oncogene 1, transcription factor): Ets1<tm1Fwa>/Ets1<tm1Fwa> PMID:15384043
- Pax5 (paired box 5): Pax5<tm1Mbu>/Pax5<tm1Mbu> PMID:9042861
- Inpp5d (inositol polyphosphate-5-phosphatase D): Inpp5d<m1Btlr>/Inpp5d<m1Btlr>
- Cd72 (CD72 antigen): Cd72<tm1Jrp>/Cd72<tm1Jrp> PMID:10549631
- Sh2b2 (SH2B adaptor protein 2): Sh2b2<tm1Yeb>/Sh2b2<tm1Yeb> PMID:14993264
- Malt1 (MALT1 paracaspase): Malt1<tm1Vmd>/Malt1<tm1Vmd> PMID:14576442
- Rassf5 (Ras association (RalGDS/AF-6) domain family member 5): Rassf5<tm1Kina>/Rassf5<tm1Kina> PMID:15361866
- Xrcc6 (X-ray repair cross complementing 6): Xrcc6<tm1Gcl>/Xrcc6<tm1Gcl> PMID:9294146; Xrcc6<tm1Fwa>/Xrcc6<tm1Fwa> PMID:9390689
- Cd24a (CD24a antigen): Cd24a<tm1Pjln>/Cd24a<tm1Pjln> PMID:9028339
- Rarres1 (retinoic acid receptor responder (tazarotene induced) 1): Rarres1<tm1.2Mhl>/Rarres1<tm1.2Mhl> PMID:35541897
- Dock8 (dedicator of cytokinesis 8): Dock8<m4Btlr>/Dock8<m4Btlr>
- Cd19 (CD19 antigen): Cd19<tm1(cre)Cgn>/Cd19<tm1(cre)Cgn> PMID:7543183
- Serpini2 (serine (or cysteine) peptidase inhibitor, clade I, member 2): Serpini2<pq>/Serpini2<pq> PMID:16184191
- Lig4 (ligase IV, DNA, ATP-dependent): Lig4<tm1Fwa>/Lig4<tm1Fwa> PMID:9823897; Lig4<tm2.1Fwa>/Lig4<tm2.1Fwa> PMID:20133615
- Bcl3 (B cell leukemia/lymphoma 3): Bcl3<tm1Sbn>/Bcl3<tm1Sbn> PMID:9133427
- Avpr1a (arginine vasopressin receptor 1A): Avpr1a<tm1Sbhu>/Avpr1a<tm1Sbhu> PMID:12576226
- Bcl2 (B cell leukemia/lymphoma 2): Bcl2<tm1Lbox>/Bcl2<tm1Lbox> PMID:16982684
- Son (Son DNA binding protein): Son<em1.1Bcgen>/Son<+> PMID:38290089
- Kat6a (K(lysine) acetyltransferase 6A): Kat6a<tm1.1Glac>/Kat6a<tm1.1Glac> PMID:19264921
- Dock2 (dedicator of cyto-kinesis 2): Dock2<m1Btlr>/Dock2<m1Btlr>; Dock2<m2Btlr>/Dock2<m2Btlr> PMID:22761313; Dock2<m4Btlr>/Dock2<m4Btlr>; 2 more
- Gcnt1 (glucosaminyl (N-acetyl) transferase 1, core 2): Gcnt1<tm1Jxm>/Gcnt1<tm1Jxm> PMID:9881978
- Ikzf3 (IKAROS family zinc finger 3): Ikzf3<tm1Kge>/Ikzf3<tm1Kge> PMID:9806640
- Jak1 (Janus kinase 1): Jak1<tm1Rds>/Jak1<tm1Rds> PMID:9590172
- Dclre1c (DNA cross-link repair 1C): Dclre1c<tm1.1Jpdv>/Dclre1c<tm1.1Jpdv> PMID:18560421
- Pik3ap1 (phosphoinositide-3-kinase adaptor protein 1): Pik3ap1<tm1Kuro>/Pik3ap1<tm1Kuro> PMID:11877477
- Pfdn1 (prefoldin 1): Pfdn1<Gt(GTR1.3)1Rul>/Pfdn1<Gt(GTR1.3)1Rul> PMID:18566413
- Rag2 (recombination activating gene 2): Rag2<tm1Libo>/Rag2<tm1Libo> PMID:12871643
- Il7r (interleukin 7 receptor): Il7r<tm1Iku>/Il7r<tm1Iku> PMID:8692964
- Plcg2 (phospholipase C, gamma 2): Plcg2<tm1.1Kuro>/Plcg2<tm1.1Kuro> PMID:16585562; Plcg2<tm1Jni>/Plcg2<tm1Jni> PMID:17030619; Plcg2<m1Btlr>/Plcg2<m1Btlr> PMID:22761313
- Phc1 (polyhomeotic 1): Phc1<tm1Os>/Phc1<tm1Os> PMID:11901201
- Cd81 (CD81 antigen): Cd81<tm1Tmiy>/Cd81<tm1Tmiy> PMID:9250665
- Zbtb1 (zinc finger and BTB domain containing 1): Zbtb1<m1Btlr>/Zbtb1<m1Btlr> PMID:22201126
- Cxcr4 (C-X-C motif chemokine receptor 4): Cxcr4<tm1Yzo>/Cxcr4<tm1Yzo> PMID:21124917; Cxcr4<tm1Tng>/Cxcr4<tm1Tng> PMID:9634237
- Klhl6 (kelch-like 6): Klhl6<tm1Sato>/Klhl6<tm1Sato> PMID:16166635; Klhl6<M7Btlr>/Klhl6<M7Btlr>
- Pik3cd (phosphatidylinositol-4,5-bisphosphate 3-kinase catalytic subunit delta): Pik3cd<tm1.1Bvan>/Pik3cd<tm1.1Bvan> PMID:12130661
- Cd79b (CD79B antigen): Cd79b<m1Ghost>/Cd79b<m1Ghost> PMID:19727123
- Cd22 (CD22 antigen): Cd22<m1Btlr>/Cd22<m1Btlr>; Cd22<m1Btlr>/Cd22<m1Btlr> PMID:22761313; Cd22<m2Btlr>/Cd22<m2Btlr>
- Ikzf1 (IKAROS family zinc finger 1): Ikzf1<tm1.1(Pax5)Mbu>/Ikzf1<+> PMID:12479824; Ikzf1<tm1Kast>/Ikzf1<tm1Kast> PMID:11870616; Ikzf1<plstc>/Ikzf1<+> PMID:12871645
- Cyld (CYLD lysine 63 deubiquitinase): Cyld<tm1Scs>/Cyld<tm1Scs> PMID:16501569; Cyld<tm1.1Awai>/Cyld<tm1.1Awai> PMID:17923499
- Sp3 (trans-acting transcription factor 3): Sp3<tm1Sus>/Sp3<tm1Sus> PMID:12676787
- Foxp1 (forkhead box P1): Foxp1<tm1Rao>/Foxp1<tm1Rao> PMID:16819554
- Rgs13 (regulator of G-protein signaling 13): Rgs13<tm1.1Jhk>/Rgs13<tm1.1Jhk> PMID:23533672
- Lrrc8a (leucine rich repeat containing 8A VRAC subunit A): Lrrc8a<tm1.1Geha>/Lrrc8a<tm1.1Geha> PMID:24752297
- Abl1 (Abl proto-oncogene 1, non-receptor tyrosine kinase): Abl1<m1>/Abl1<m1> PMID:2065353; Abl1<m1>/Abl1<m1> PMID:7671324
- Igkc (immunoglobulin kappa constant): Igkc<tm1Cgn>/Igkc<tm1Cgn> PMID:8458339; Igkc<tm2(IGKC)Cgn>/Igkc<tm2(IGKC)Cgn> PMID:8235658; Igkc<tm1Jkbv>/Igkc<tm1Jkbv> PMID:9687526
- Tdrd3 (tudor domain containing 3): Tdrd3<Gt(RRK474)Byg>/Tdrd3<Gt(RRK474)Byg> PMID:24507716
- Traf3 (TNF receptor-associated factor 3): Traf3<tm1Bal>/Traf3<tm1Bal> PMID:8934568
- Esr1 (estrogen receptor 1 (alpha)): Esr1<tm1Ksk>/Esr1<tm1Ksk> PMID:10875230
- Xrcc5 (X-ray repair complementing 5): Xrcc5<tm1Dbr>/Xrcc5<tm1Dbr> PMID:8756720; Xrcc5<m1Btlr>/Xrcc5<m1Btlr>
- Tcf3 (transcription factor 3): Tcf3<tm1.1Mbu>/Tcf3<+> PMID:18538592; Tcf3<tm3.1Cmu>/Tcf3<tm3.1Cmu> PMID:19752184
- Sfn (stratifin): Sfn<tm1Mak>/Sfn<tm1Mak> PMID:21205887
- Cd69 (CD69 antigen): Cd69<tm1Fsm>/Cd69<tm1Fsm> PMID:10733501
- Il5ra (interleukin 5 receptor, alpha): Il5ra<tm1Ktk>/Il5ra<tm1Ktk> PMID:8630733
- Ptprj (protein tyrosine phosphatase receptor type J): Ptprj<tm1.2Weis>/Ptprj<tm1.2Weis> PMID:18249142

Further genes annotated to more specific terms (179):
Adgrg3, Aicda, Akap13, Aplf, Ar, Arhgap17, Arid5b, Arpc1b, Atm, Batf, Bcl11a, Bcl2l11, Bcl6, Birc3, Bmf, Bmi1, Bst1, Cbfa2t3, Ccr7, Ccr9, Cd28, Cd36, Cd37, Cd3e, Cd40lg,
Cdh17, Clptm1l, Clta, Cog6, Cr2, Cttnbp2, Cxcl12, Cxcr2, Cyren, Dbr1, Dck, Def6, Dlk1, Dock10, Dsg3, Duoxa2, Ebf1, Eps15, Ercc1, Ercc6l2, Erg, Ern1, Esr2, Ewsr1, Exo1,
Fam72a, Fas, Fbxo7, Fcamr, Fes, Flt3l, Fzd9, Gmds, Gnrh1, Gon4l, Gt(ROSA)26Sor, H2ax, Hax1, Hoxc4, Hsd17b11, Htra2, Icos, Icosl, Ifnb1, Ifngr2, Igh-8, Igha, Ighg1, Ighg2c, Igk,
Igkrs, Iglc1, Igll1, Il2, Il21, Il2rg, Il6, Il7, Irf8, Kdelr1, Kmt2a, Kmt2e, Lpxn, Lta, Ltb, Lyl1, Lyn, Map3k14, Mdc1, Mir155, Mre11a, Ms4a1, Msh2, Msi2, Mtor,
Mzb1, Nfil3, Nfkb1, Nfkbid, Nhej1, Nlk, Npy1r, Nudcd3, Paxx, Pclaf, Pcna, Pdia6, Pepd, Pfas, Pgm3, Pkn1, Pms2, Polb, Pole3, Polg, Poll, Polm, Polq, Pou2f2, Ppic,
Primpol, Prkcd, Ptgs2, Ptpn2, Ptpn6, Rad50, Rev1, Rev3l, Rif1, Rnf168, Rnf8, Rragc, Runx1, Ruvbl2, Sesn1, Sh2d1a, Sh3bp2, Shld1, Siglecg, Skp2, Smad7, Spib, Spns2, Sppl2a, St6gal1,
Stat6, Swap70, Tac4, Tcf4, Tdp2, Tet2, Tle4, Tnf, Tnfrsf11b, Tnfrsf13b, Tnfrsf13c, Tnfsf11, Tnfsf13, Traf2, Traf3ip2, Traf6, Trp53, Trp53bp1, Tshr, Ung, Vav1, Vav2, Vpreb1a, Wbp1l, Zap70,
Zbtb7a, Zc3h12a, Zc3h12c, Zfp574
